EP300 (EP300 lysine acetyltransferase) (part 3 of 5)
Homo sapiens, TFLink, small- and large-scale evidence

Targets, continued:
NPC1, USP16, PPP1R13L, DBP, OR10G3, ELAVL3, PGM3, MIER1, CBR4, MSR1, SNRPB2, RAB29, LEP, HAUS3, ZNF385D, RPH3AL, ENAH, ACTA2, LAMTOR3, DHRS13, CD36, ARHGAP6, PPM1M, CYP26B1, AURKB,
DTX4, BAK1, ZKSCAN1, CDH18, RAPGEF3, RABEPK, ANKRD50, RAB30, SCN9A, RILPL1, PDE6D, SCAF1, H2AC1, WNT7B, ACTN2, LEKR1, TCEAL4, MBNL2, TCF4, FOXF2, ANKRD34B, ATG12, GPS2, NFAT5, FAM171A2,
ATOH7, SEMA5A, CYB5B, ETFA, EYS, BGN, TIGD4, RPL7A, SCAMP4, NTN1, CADPS, NDFIP2, ZNF524, CDC42, ATG101, UPF3A, ZSCAN23, TRPT1, PBLD, GPR68, IGSF3, MAP3K6, ARHGEF7, CASP1, PSG2,
NAA30, NDRG1, DNTTIP1, SLC2A4RG, TPRN, ITPR2, SLK, RLN3, MTLN, LRFN4, RBMS2, CIB1, CLCN6, SYTL3, UBXN11, TRAJ34, IL23R, EGFL6, PTDSS1, PTPN1, PDE6A, MAN1A2, ZNF230, ZFP36L1, ZBTB49,
RNASEL, PTPN12, CABS1, GBP3, SSR2, GARNL3, RHOB, ATP8B4, PRELID3A, AKAP19, KRT15, ZDHHC8, ZNF415, IL4R, CTHRC1, CFAP107, APOC1, WIF1, TRBV5-6, HLA-F, LIMK2, DOCK9, SIDT1, EXOSC3, HADH,
NMNAT2, MON2, EEF2, ZNF20, LTA, ZNF420, MAPKAP1, GABBR1, OR4K13, BLTP3B, SMKR1, THOP1, SLC49A3, KIF18B, MFSD8, WHAMM, HACE1, CCDC152, N4BP1, PIK3R2, SYNE4, AARS2, SFRP1, HSPB7, LFNG,
POLR2G, CHMP6, CD274, SLC11A1, FASN, GPATCH2L, IRS1, SNX31, FOXA2, HIBADH, HNRNPA1, FIMP1, SMLR1, PRELID1, TMEM225, CFAP46, ADORA1, TWIST2, SNX7, NEURL1B, IL1R1, OR12D3, HOXA10, MSRB2, ARMH4,
HINT1, HNRNPR, EPB41, RBMXL1, PCDHB13, CDK16, ZDHHC14, TMEM45B, ANXA8, BANF1, AQP7, CD81, ZNF197, NOL7, GNPDA2, BAG3, CLCN4, ARMC10, IGHJ1, COX11, TTLL3, IWS1, P2RX7, DCST2, UCHL3,
GJA4, MAN2C1, KCTD1, ZSCAN20, RBM38, FAM120A, NOC4L, CDK6, RAD51AP2, PYGO2, PDCL3, DNMT3A, TTBK1, FAM117A, KRTAP12-3, PMS1, COPS2, ANO3, FAM117B, CCDC42, GH1, IHH, TRIM15, CREBL2, TYROBP,
ZNF79, OR9A4, TAF5, NRBF2, DELE1, ALPP, SYT16, PLAUR, CACNA1S, ENDOV, PAK3, AICDA, PQBP1, NLK, KCNV1, DLGAP2, FDXR, AKT1, ALOX15, DCHS2, COL14A1, PDIA4, TGFA, PPP2R1B, ZNF544,
POMT2, FMO5, SLC5A6, C8A, SAXO1, MYADM, TBC1D8, FAAP100, CARHSP1, GPD1L, LBHD1, PPM1H, ADRA2A, CLVS2, ARHGAP17, FGD2, DCN, GIMAP1-GIMAP5, POP1, GPATCH11, ZNF549, SLC44A1, SLC25A25, CSDC2, NKX2-2,
RIPOR1, B3GAT3, SH3GL1, RAX2, GEMIN2, ACCS, TRNT1, HUWE1, C8orf58, RNF121, ATP1B3, SH3GL2, NEDD8, TMOD3, FCHO2, ZNF683, CDH26, TUSC3, IGFBPL1, SNF8, CCL20, CBX4, ZMIZ1, FIGLA, CATSPER1,
SHLD3, ADAM7, SHH, PRMT3, ZBTB20, ZNF425, ZBTB45, GPS1, NUP62, H2AC12, CYBB, RAET1E, LRR1, RUFY2, CGB2, APOB, RNASE7, EXPH5, OSR2, RFLNA, AOC1, CPQ, KBTBD12, CCDC102B, KLF13,
CACNA1G, C19orf67, TRBV5-1, IFI27, MACIR, OXGR1, SUMO4, UBE2J2, GCKR, PHTF2, ZFYVE21, ANP32A, CNPY4, MSH5, ERCC8, CORO1A, LHCGR, IGLV10-54, ANKRD12, HELB, PSMF1, SREK1IP1, HES2, ATL3, ART1,
DLGAP5, TRIM54, ACSM1, SIGLEC1, ESYT1, ACTN4, ZNF382, DTD2, ABHD16A, TUFT1, BDKRB2, ZNF593, TRIQK, APOBEC1, RUBCNL, SACM1L, GSTM4, NXPH3, GARRE1, TFIP11, C8B, RXRG, GBA1, ACADL, DGAT2L6,
IL12B, GSX2, BATF2, CCDC102A, PPP1R3G, KLF7, ZNF69, RFXANK, FNDC4, HAPSTR1, GP9, POTEF, SERPINB3, MNMIP1, CMYA5, HEPACAM, PABIR3, HLA-B, SEMA3G, CRYM, TMC1, SLC45A3, AFAP1L2, ELAPOR2, FBXO31,
THSD7B, KLHL27, MAL, METTL16, CEACAM20, LIPI, SEL1L3, CPEB4, ASPSCR1, VPS33A, ACBD6, USP24, MS4A7, APBB1IP, SMCO3, ZC2HC1C, UNC13B, ZNF530, WDR45B, GSTM5, SPINT2, SDSL, A2M, THYN1, ASIC2,
TCF25, GMDS, C11orf40, LOC100505841, SPEF1, ZNG1E, RASGRP3, ATP5PB, APOC2, SPACA6, HMGB2, TOX2, TRIM31, IFT70B, DSC3, NSFL1C, CTSB, EMC4, DEPDC7, CAPN6, IQCF2, CCAR2, NPFFR1, AXIN2, TULP1,
ABCC5, PRDM6, UPP1, ADGRL1, SP110, PRSS57, FAU, HBM, SUFU, C8orf74, ARHGEF1, RGS9, KLRC3, FIGN, BCL9L, TRPV3, ABCA2, CCDC59, PSMD14, KREMEN2, G6PC3, CDC37, SCLY, PPP1R14B, CA11,
PAGR1, DENND6A, CTNNA1, RBBP7, PFKL, CANT1, SOX9, NUP210, ZNF554, KLHDC3, CSTB, WBP4, FYTTD1, CCDC138, IGHV1-46, NDUFA1, ARPC4-TTLL3, ANKLE1, SIRPA, CCDC8, LIME1, PAQR5, SMIM29, SSBP1, RAP1GDS1,
DLX4, IFNL3, SIRPB2, CYTIP, MARCHF1, TNFSF13, POLR2M, RASL10B, FSBP, LAMC1, ASMT, VPS33B, NUDT14, SLC17A1, C2CD4A, PLA2G2D, HOXD8, SLC6A6, CENPK, GEM, ZNF251, KRT33A, SV2C, NOMO2, COMMD6,
ZNF780B, SPINDOC, LCK, TMEM72, ZNF629, CRHR2, DMBT1, GP1BA, CAV3, AADAC, GSDMD, CROCC2, LCE1B, ATF5, FABP3, METTL9, MRPL13, ZBTB24, TMEM218, TM4SF18, ATP7B, STPG1, NACA, TRAPPC10, ERMP1,
NENF, MAK, SSTR3, ASCL2, MARK3, MRGPRG, CAPS, EXOC7, RRAGB, C11orf52, KRABD1, C18orf21, TRPC6, ZNF91, ZNF670-ZNF695, CCNA2, PSMG1, DDX3Y, BCAS1, IRGQ, MAST3, ELOF1, APLP2, TARDBP, CIAPIN1,
HIF1A, SLC4A1AP, VDR, MRPL22, NPIPB8, CBX6, AKAP12, SMURF2, ANKRD11, ARFGAP2, TBC1D2B, TNFRSF10A, ABCC8, NGFR, SFTPA2, MRPL55, KCNK4, RRN3, NUTM1, RAB4A, MRPL3, KLHDC9, CSRNP2, JAK1, CBX2,
LRRC57, PARP1, PTGIS, ZNF830, GEMIN8, TTC7B, LYZ, IL10, PKNOX1, MACO1, CDC42EP2, TUT7, SLC13A5, MT-ATP6, VAX1, SMIM18, INTS7, STMN2, SLURP2, BLTP3A, SNCA, IL27RA, WT1, GOLGA4, ELOVL5,
UBD, ZBP1, FCRLA, SENP6, RDH11, SERPINF2, NDNF, ZNF138, PFN4, TMED10, HTR1D, MED4, MCMBP, BCAS3, RAD1, BCL2L11, WDR26, CPOX, TRAF4, MYH7, CDKL2, LMAN1L, KLHL6, EMILIN3, CCNDBP1,
SERINC4, SLC7A4, PCDHGB7, DMXL2, PKD1L1, PCK1, GPR180, NNAT, THPO, ADRA1D, BAD, LCMT1, COMTD1, SRRT, GINS1, CETP, GLYR1, PHIP, MAD2L2, ZNF48, DNAI1, ANKRD24, GTF2F2, LRRC75A, DCTN5,
SLC19A3, GCNT1, SCN2B, TSGA10, CNNM1, ALX4, GPSM3, LHPP, ASB8, CD99, CXADR, TENM2, GPANK1, GART, RPS5, DCP1B, ZFP1, DAB2, SLC22A25, CNTNAP2, OCIAD1, CSGALNACT2, MRPS26, BFAR, ZNF221,
GALNT17, ABCG5, IFT20, MCIDAS, PI15, PTPN18, PDE3B, F2RL3, FBXL8, FGF8, GPR62, SCUBE2, SLC43A1, PNPLA3, DPH3, ZBTB47, KRABD5, C18orf63, RAB17, PPA1, CDCA4, EEF1E1-BLOC1S5, MC5R, LINC02898, CNTNAP4,
GPN1, MFSD2A, KLHL30, ENTREP1, ATP1A3, CWC27, KIFAP3, PPOX, FPGT, TRIM9, PTEN, CACNG6, ARHGAP30, ZNF280C, NTN5, ZBTB7B, FAM120A2P, OTUD6B, FMOD, USP3, FERMT3, TTLL6, EIF4E, SCT, CHRNA7,
MROH2A, SLC6A8, RPL3, KCNJ6, BAG5, AXL, MCU, ACOT12, GPRC5B, TMEM182, CA1, SCX, CELF2, PYY, VEZF1, RTCA, CDKL4, PSMB2, HES3, OAS1, MAPK15, GLCCI1, ISM1, TPMT, MAP2,
IQCE, SIDT2, PTCHD1, SENP5, UNC93B1, C5, ADCY4, SLC25A39, RGS10, PHACTR4, LRRC38, TRAJ22, BRCC3, PIM3, UBE2V1, RHEX, SCAMP3, ANKRD52, FBXO8, GDE1, USE1, CAMK2N2, CCNT2, DYNLT3, TRAJ46,
ZFP64, KCNJ5, SRPRA, COPS5, NUF2, POLL, SLA2, RADIL, COLEC10, EVPL, ARHGEF37, NKIRAS1, MADD, ADM, SGO2, FDX1, CEP290, RPL10L, ZNF496, EIF3B, ITFG1, NDUFA9, MATR3, PCDHGA12, NAPG,
MME, TRIML2, NEK5, UBE3B, SFPQ, SLC35E3, TRAV36DV7, TUBB2A, KDM4A, SMARCC2, FHL1, WNT3A, PROM2, SERPINB6, CFHR4, CENPX, SFTPC, PPAT, NUP98, FRMD3, FKTN, GNB3, TMSB15A, RGS7, ABCF1,
ST6GALNAC3, LGI1, FCHO1, NLRC3, NAV3, IFFO2, CCDC39, HIPK2, MEIOB, CERS3, BLOC1S5-TXNDC5, SPATA31J1, RASGRP4, BEND6, HDGFL3, MUC19, NCK2, B4GALNT4, MAPT, MRPL19, B3GALT6, CMTM5, ZNF492, URB2, AFG3L2,
CNTLN, RER1, MARCHF3, LAS1L, NEFH, OR6P1, PTPN14, ARPIN, MRPS22, SP2, TPBG, SLC35G6, APOH, ANKRD36B, ZFP28, CCDC54, GCDH, ALDH7A1, PCSK4, HK1, EXOSC9, FOXN1, TNNT2, ARSF, SLC1A2,
PAX2, PHGR1, GFAP, BHLHA9, ITGAV, ACOT6, CDK12, PDLIM3, IFNA6, ESPNL, ZIM2, ADAMTS9, WDR82, HS6ST2, IGLV3-32, LRPAP1, AP3S1, COX6C, AP5Z1, PIK3R6, EFR3A, MT4, MYPN, BMAL1, ZNF449,
PRR5-ARHGAP8, TLX2, FOLR2, MPV17L2, TMEM214, XKR5, SIRT3, DDX39B, IL2, NTMT1, PER3, GPR45, MARF1, P2RY2, SF3B6, TM4SF4, OVOL3, HIVEP2, PGRMC1, LYZL4, DDX24, SLC71A1, BRI3BP, KCNK5, C22orf15,
PLAG1, FKBP3, GALNT18, SLC18B1, TRIM6, STT3A, SHISAL2A, RFX5, SMIM41, TSC22D3, RASIP1, LYAR, SNX16, GPR37L1, ZNF800, MCF2L2, CSNK1G2, SMCO4, IRX3, CSTF2, RPS6KB1, CCDC124, TULP4, TGDS, DHRS4L2,
UBE2L6, NR2F1, ANAPC16, AKAP10, KRTAP9-1, PRDX1, SAC3D1, LY6G6D, TAFA3, KIF20B, GXYLT2, PPP1R1A, C19orf85, NPHP3, UBAP1, SLC2A9, FAM43B, OGDHL, IL17D, PTCH1, EPN1, DEFB126, CEP83, ITIH5, PLSCR4,
MYCN, ABCB11, VAMP3, NPAS3, ATP5ME, DPP9, FKBP1B, MRPL37, TTC27, ETAA1, IL6, SPMAP2, SULT1A1, FSD2, RFX1, VIPAS39, RCC1L, RGS4, GDPD4, MLXIP, GOLGA2, DGUOK, CIROZ, TNFRSF14, PLBD2,
EBF3, CNTNAP1, STIM2, ZNF160, ZKSCAN2, NAT14, ATP23, RUNX1T1, FAM219B, BANP, KLF1, LRRC1, GABRR2, CATSPERE, NCR3, CCDC92, COQ5, ARID2, RFLNB, CCDC28A, UNC5C, MT-ND2, SLC41A3, PAQR6, CALU,
ATOH1, SCGB1D2, PIF1, FBXW9, DNASE1L1, C12orf60, ARPC4, CPZ, RTL3, CTC1, ZNF146, MYCBP, SIPA1L1, CD1E, MRPL34, ADRA2B, POLRMT, CCL28, GNRH2, EFNA5, FMO1, PRKAB1, DHFR, LVRN, TMEM167A,
TIMP2, CHAF1B, SEC62, SYN2, ADARB2, RTF2, LPL, PLPPR1, RFX6, KIAA1586, UBE2D1, ZNF564, TRIM51, C10orf105, TRMO, HAT1, BCL11B, MFAP2, CCDC22, FUNDC1, SCNN1A, FLT1, EFNB2, HELQ, ARAF,
MSANTD1, SRSF7, LUC7L, SORD, ATP10A, NIBAN2, KLC3, UQCRC1, OXLD1, ROR1, PTPN11, WFDC8, ZNF229, KIF17, CDH1, IL10RB, INS-IGF2, ZNF189, PRSS41, HJV, NCKAP5, TFAP2E, PTPN13, TRBV14, TPP1,
COQ8A, MOB4, CCNP, PRDM5, EIF3K, ABHD11, ANKDD1A, MYOCOS, L3MBTL2, SRGAP2, FLII, ATP13A5, PRIMA1, PROC, MMP7, SLC24A2, COL17A1, ZNF174, HEPN1, CCN4, DMRTB1, PSMA3, TOP2B, ZNF585A, KCTD11,
ADIPOQ, PSD2, IGLV3-22, RND1, ZNF468, SLC9A5, PLEKHA2, APOE, PKDCC, UBAP2L, H1-5, ZNF697, MRPS17, NFKBIB, CNTN3, ZKSCAN4, PSMC4, CABIN1, GREM1, PPP2R1A, MMRN1, ANKRD33B, ANAPC1, NUDCD2, GRAMD1A,
CRYBG1, CCHCR1, SPATA31H1, EEIG1, MUC5B, TRBV5-4, SHROOM3, ACVR1, TAPT1, GSC2, NUDT7, KPNA2, MED28, GADD45A, ANKRD13A, PTPN3, ITGB1, GCSAM, TSACC, YWHAB, ADGRA1, PLEKHH2, POLE3, P3H1, CAMK2G,
KCTD20, ARMC3, PTPRCAP, RGL3, APEX2, NUP37, HMBS, TRDJ1, CYP2D6, RTP1, PTK6, LOC400499, SPINT3, KDR, ST7, OGFOD1, TFCP2, PRDX4, PRM3, TIE1, ZNF124, JDP2, COL5A1, DUS3L, CFAP73,
NFKBIL1, PIGO, PKP3, KIF2C, EVI5L, NFIA, A1BG, ANKRD39, ATP5IF1, GATD3B, CYP4F2, NINJ1, SC5D, JAG2, CYRIB, SNRPN, MICAL2, VENTX, URGCP-MRPS24, KHDRBS1, EEF1AKMT4, FAM107B, PRR29, UTP20, POLR3D,
PTBP3, VILL, RASL11B, MYCT1, BDP1, QARS1, NMNAT1, PROX1, CHMP1B, SERPINE2, DDIT4, NQO1, OOEP, GIPC1, CFAP276, HCAR3, SPOUT1, TRBJ1-5, PLSCR5, ADAMTS4, OR2AT4, CIPC, HNRNPA3, ZNF365, TMEM161A,
USP17L23, SCRT2, EPHB2, TESMIN, CLSPN, ENTPD3, ATXN7, C17orf75, SPOCK1, EPHA4, ABCA9, METTL25B, RDM1, SNED1, PITX3, AMN, DDX51, LRRD1, TMEM178A, ZSCAN12, RNF225, SLC45A2, ZSCAN29, ALDH9A1, MGAT2,
JCAD, SELENOI, LAPTM4B, OXR1, GLIS1, PARP8, ZNF699, PAPSS2, IDNK, BTN3A1, THSD7A, RHPN1, DNMBP, DMRT2, TCP10L, DKK2, GDF11, FZR1, METTL1, TOP3A, FBLIM1, OR7G1, BPI, SLC10A2, CSPG4,
PRR36, C1QTNF8, SASH1, NBPF11, FLI1, DISP3, HDIP1, ADGRF3, EIF3H, ZNF521, G3BP1, PLEK2, ZSCAN16, DERPC, REM2, MTF2, GRAMD2A, ZBTB26, TSC22D2, HARBI1, PSMG2, MTRNR2L1, TIRAP, CREB3, FXYD2,
MAN2A1, DCHS1, PLK5, SNX5, MMACHC, BAIAP2L2, IFRD2, LETM2, SELENOK, TMPO, BNC1, WASHC2A, L1TD1, VPS16, PPT2, PDCD2, HEATR5A, EFCAB3, FAM217B, CD52, NEGR1, ANKRD27, ZNF280D, MED12, ATP1A1,
ARAP1, SLC13A3, ZNF426, KRT72, TRAJ49, EXOSC10, TDRD3, PHC1, FCSK, PTPN23, SIGLEC14, ZNF430, DRAXIN, CASP4, BTBD10, TECTA, ARCN1, CCDC144NL, IDH3A, STRA8, MYEOV, SMARCE1, ADAMTS2, DBX1, ZFC3H1,
GOLPH3, IGLV1-51, AKR1C1, TMEM135, FAM180A, CNST, PIANP, ERI3, ZNF783, SLC2A10, CDK5R2, ZNF57, LIMS2, C4orf46, AGRP, EPHA1, CXCR6, MBNL3, PRPF19, DYRK1A, MS4A1, SYBU, DPH1, RSPH9, MYO1E,
ILRUN, NHSL1, DPP6, HEPACAM2, RBKS, TRIM33, APP, SULT6B1, TKTL2, SLC25A40, GLG1, UBXN1, CD70, P3H2, VMA12, SENP3-EIF4A1, GRM8, C1QL4, PLD3, PIP5K1C, ATP2B1, PPWD1, XPO4, LRRC28, RHO,
FOLH1, TARM1, GDF5-AS1, NPR1, SAMD5, ZNF121, ZBTB48, KIF26A, ZNF785, JAM2, SKIDA1, FAT3, USP54, SH3GLB2, FST, GABPB1, DYDC2, ZNF185, IGFL2, GAREM2, PDCD1, TMEM120A, COG3, QSER1, GPR149,
TMEM207, EMX2, PRKACB, PLPPR2, PEA15, ALDH6A1, CLBA1, MFN2, GINS2, PDE8B, SUGCT, GNAL, ZNF250, DLG3, PTRH2, SLC36A2, KLHDC2, TNPO3, LRTM2, NCR3LG1, ZNF574, IGKV1OR2-108, UBR5, TNS2, MAGOHB,
OPN4, PCDHA10, GLRA3, ZMAT2, SLC39A8, IFT57, UBE2J1, HCFC1, B4GALNT3, APOC4, OR4M1, EPHB6, GRID1, STK38L, GPR19, LMF2, HS3ST4, RAB28, HOMER3, DORIP1, CIDEB, MSANTD4, THRSP, CAND1, TIMP4,
SLC25A47, ARMC5, NDRG2, UBE2Q1, ANXA1, TACC1, MMGT1, GJD3, SLC6A14, SLC25A31, URI1, ANKRD23, TAS1R1, CHFR, ST18, TRBV7-1, UNC13A, DNAAF5, CAPN14, MYOT, SH3BP5, CRAT, RASSF7, HBEGF, FAM234B,
ZNF275, YBEY, LTBP4, ZNF114, KCNJ4, EFCC1, THEMIS, NSMCE4A, CDON, TRAF3, RIMKLB, CDHR2, RBM8A, AHRR, TMEM268, SOD3, PEX5L, ZNF567, SUCNR1, SLC2A8, FTH1, WLS, EGFLAM, EME1, UNCX,
FAM43A, HS2ST1, DCAKD, YLPM1, DPYD, OVOL1, SMIM22, TMPRSS11D, GFER, SETD9, RHOA, OR51E2, MPPE1, KRT10-AS1, MCEMP1, UBQLN4, NCOR1, SELENOW, WDR76, DRGX, S1PR4, CUL1, UPF3B, P4HB, KCNA2,
ZNF682, WDR54, CNBP, SOX7, MAT2B, DLG4, KCNMA1, RAB40C, DCP2, LAMTOR4, LMOD3, NGB, SENP7, CXCL14, ABCC10, CCL15-CCL14, AP1M2, GRIK3, LRRC37A3, SLC16A7, ANKMY1, RPGRIP1, TEX15, YWHAG, GPAA1,
CD55, SEC14L1, NFATC4, FZD5, TTC28, GIMAP1, ALOXE3, WTIP, GPRASP1, CDKL5, PRSS46P, GABPB2, SUB1, STARD3, BICDL1, SCN5A, CTDNEP1, COPZ1, SMAD9, MRPL1, RRAS, PCDH9, KCNH7, SMIM28, CCDC7,
SPTLC3, HOXA9, FBXO7, MKNK1, ZNF701, DPPA4, PIEZO1, ACSL3, CSRP3, SPIDR, ADAMTSL2, CEP104, IL15RA, NUDT17, FNIP2, SNORC, SP8, CGREF1, CACNA1E, COMMD1, PAGE2, SCD, SPG11, FOLR1, PRRG3,
FGF3, IFNAR1, KIAA0753, ENTR1, VIT, CCSER1, ZNF418, CAMKK2, C10orf62, CRIM1, FBLN2, BEST4, LOXL2, FREM3, OPN3, RAD51C, HOXD1, SP3, HOXC11, HIGD2B, EDRF1, XPR1, HMGCL, USP8, WASF2,
TAB1, TRGJP2, DAXX, CSPP1, GNPTG, GABRA6, KDELR2, SMIM7, SPDYC, TPGS2, NUDT1, HSPA13, LDLRAP1, PPFIA1, ABCB5, ACOT8, CPLX3, DIP2C, ALG13, GK5, ZBTB14, VKORC1, TASL, F11, PYGM,
WDFY1, NUDT4, PPP1R27, FGF13, PI4KA, ADGRG1, PSMB3, DCTN6, SH3KBP1, RLIM, FNDC11, GPR161, PLA2G1B, TUBA1A, SGCG, SDR42E2, L3MBTL1, TRBV5-3, YKT6, CH25H, VKORC1L1, COG1, TMEM9B, CLPB, ZCWPW1,
EPM2AIP1, MTRNR2L5, PPP1R3C, AGBL1, PRDM16, LRTOMT, RCBTB1, TSPOAP1, FAM174C, PTHLH, ZNF722, CRX, H1-8, MUC12, KPNA3, TREX1, CAP1, PRKCSH, SETD1A, GAS2L3, TIPIN, PGC, PPP1CC, BACE2, KLF15,
ISX, PPP1R16B, KRTAP13-3, VCL, ZIC3, BIVM, MPZ, SLC25A18, BTNL9, PLAAT2, IGFBP3, NDC1, SRRM5, TTC21A, PTPN21, MAP3K3, CIDEC, ARHGEF39, TAF1D, HIGD1A, CHRNE, ITPKB, DHRS1, OR8H1, PDZRN3,
APOA1, NEBL, XPNPEP1, JUN, CTXN2, DAPK2, MINAR2, SERPINA12, FAM149B1, CRYGB, AK4, DLX3, LPCAT3, NT5C3B, NCAN, OGT, PERM1, NUDT15, PAX6, BOC, TRIM5, ZNF777, ARNT, TNFRSF21, TOMM22,
FBXO33, CROT, MT-CYB, TMPRSS12, GALK2, PSMC6, UPF2, FABP6, CREM, SLC25A48, PSMA4, MDH2, SLC20A2, RNF19B, GDF10, KLF6, GOLIM4, IGLJ3, CLTRN, PROK2, HIGD2A, TNFAIP8, LRIT3, A4GALT, EP300,
PRNT, CPN1, NAGLU, SPATA2L, YME1L1, IDH2, SPINK5, GPR33, NSUN3, MIDEAS, ZNF100, UCN2, PTPN9, CWC25, IGFBP7, PARP10, SLC25A30, ZNF81, TNFAIP3, C1orf56, OCIAD2, PPP1R14C, GPR156, ASB3, HP1BP3,
MT3, KLLN, MEAK7, BCKDHA, TMEM14A, SNRPG, PANK3, CYP27B1, EMC10, GCN1, HPS4, TMEM176A, APOA5, MAST2, SAPCD1, FLVCR2, NHLRC3, CALHM1, CA9, IGF2BP3, NME1, SMIM36, FECH, ZNF749, HMGA2,
TGFBR2, TAF11, IRF3, GFY, TRAPPC5, TRAJ30, DRG1, TNFSF18, ALS2CL, ARHGAP32, PAQR4, TEX12, ADAMTS13, BNIP1, OXT, RAB7A, CMKLR2, CYP4Z1, FEN1, COX8C, MTOR, NFKBIE, ALDH1B1, ADK, PDE4C,
MADCAM1, PCDH1, ARMC6, TRAV29DV5, SH2D3C, ZNF506, NIT1, RNF166, TRIT1, RAB35, EPRS1, NDRG4, CEACAM6, PPP1R15B, IZUMO1R, POLA1, COP1, HPCAL4, CHD1L, OR6B1, PODXL2, CNBD2, CTSA, RPS3A, ABCB10,
UGT8, IMP3, ZRSR2, PTGES3, STARD4, TNFSF9, PAPPA2, UPK3A, ZNF850, GMPR, TIMM29, NOD1, ACSM3, DDX55, RNF112, LONP1, RB1, GDAP2, PAFAH1B2, HOXA6, SFTPA1, NXPE2, SPN, UBE2E1, GALNT12,
KRT28, AKAP8, CASTOR1, COASY, PLAAT1, SIN3B, LAMB2, RPL5, TUBGCP5, TRANK1, FGF10, HTR7, BSN, GTF2I, FBXO27, TLE3, TMEM239, ZMAT4, STX1A, EPB41L2, GBX1, SERPINB2, CRLS1, GCSAML, SPATA6L,
PTPRT, SUMO1, MEP1A, OSTM1, BTG4, SLC30A1, ZNF41, C3orf52, TMEM63B, FUBP1, ANKRD66, DEUP1, NPFF, PRSS27, STK17A, EYA3, GATAD1, JMJD6, EPS8, GALNTL5, MBOAT7, RRP36, TAC4, LSM14A, UGT2B10,
ZYG11B, TRIM66, ELAC2, HEMK2, CLSTN3, MRPS24, PCDHB8, ACAN, USP46, EOLA2, USP26, SMAP1, ARL6IP5, CXXC4, ZNF793, LILRB2, JAM3, GRIN2A, SFRP4, MYL7, INO80B-WBP1, HBP1, PAGE5, COA8, AGBL2,
MOB2, TMEM242, PCDHGB5, TAS2R7, SANBR, ZCCHC7, IGHJ3, ATP8B3, SMAD1, LILRA5, NMU, NDN, PMF1, ARHGEF10, CORO7, MTFMT, LDB3, IRX1, TRAV12-2, WNT10A, TENT2, ZNF417, PIK3CB, SPSB1, RRBP1,
TRAPPC13, TMEM243, ZNF45, OR5AC2, TMTC4, EPC2, PRSS56, CHL1, RPL35, CISD1, NLN, YARS2, PLD2, PNRC2, HEATR6, GBGT1, ZNF223, SLC39A9, TRABD2B, EHBP1, SCNN1D, MYL10, TTF1, GID8, GET1,
DPAGT1, DIPK2B, MGRN1, NUDT21, DOCK4, PPBP, DESI2, GFI1, DCX, DUSP14, MTRF1L, CENPQ, PCBD1, LAMA4, KIAA0040, CISH, PHLDB2, PRRT2, C1orf146, WIPF2, GRHL1, FAM184B, ADAM15, WFDC5, DPEP1,
VIM, ARFGAP3, CCDC66, SPATA21, PTGES, SYCP3, TUBGCP3, BMX, ZNF397, SHLD1, HSD17B11, CCDC186, LSP1, MRPL24, GSDMC, PLAU, SSTR1, TOR1AIP1, AP4M1, CCL23, NOC2L, ITPR1, DCUN1D3, MMRN2, VANGL1,
IQCC, LRRC27, MYADML2, PSMD2, MSC, SYN1, GJB7, SELE, MAFG, GNAI2, HEG1, SCAND3, EDA2R, TRAPPC2, FNDC5, TRMT11, DCDC2, FADS2, LAPTM4A, FAM228B, NFX1, RAB3GAP1, BHLHE41, ACAD11, HABP4,
QRICH1, KHK, CHCHD5, TMEM108, MRPL28, AMPD3, IGLV3-9, PCLO, EPDR1, NDUFC2-KCTD14, FLNA, PLAC9, USP4, BTG2, CCDC187, NDUFAB1, TAMM41, RNF41, DUSP2, CSF2RB, ANKRD20A4P, ST8SIA6, IL17RC, PHF14, NFKBIA,
SELENBP1, THADA, CTDSPL2, GTF3A, TBCK, BAMBI, TMT1B, SEPTIN12, SLC39A10, RAD18, CCDC183, CNTD1, CFAP97, TAS2R30, ICAM1, LRRC2, HCN3, E2F6, RSKR, DICER1, TRMT13, LRCH4, PTPRH, KDM5C, MCHR1,
USP41P, TRAJ19, COL2A1, AFF2, LPCAT1, LINC02218, MT1G, RAD54B, OCC1, CACHD1, RPE, MMP1, PPIC, CLN5, FBXO2, HUNK, CREB1, TMEM238L, LMO3, TTC23L, RET, CLEC14A, SLC22A13, PALS2, VSTM1,
BTG3, FAM167B, SERPINB11, MARCHF2, DIABLO, CDC25A, PHLDA1, DMPK, CDC7, ALDOA, TBC1D24, PPHLN1, CEP131, RIOX2, CCDC15, BCOR, SDS, JPH4, RHOH, RXRA, VOPP1, GOLM2, SLC4A5, GSTA5, ATP6V1B2,
HPRT1, KLRC1, RHCG, TXNDC5, WDFY4, MORF4L2, KLHL5, GC, SERPINB4, TSGA10IP, RALBP1, CPED1, SEC13, GGT5, SLC2A12, TJP2, LCN8, RPS6KA2, PLCB2, CCDC192, FBXW5, FXR2, GGPS1, GPX2, TMEM238,
FRMD4B, RGPD8, KLRK1, ARL16, ZNF440, EDC4, E4F1, RAG2, TBC1D7, FMC1, GNB5, ZNF326, CREBZF, PDK4, DNALI1, IST1, PEBP1, TRIM34, TCEAL8, CD163L1, RGN, GCLM, HOXD9, RNASEK-C17orf49, PLA2G2C,
LEMD1, CYP7B1, SPATC1L, RBM19, ZFYVE9, CDK2AP2, MCPH1, GLI3, ARK2N, CCDC185, TRMT10C, SAR1B, LYNX1-SLURP2, LIN9, ZDHHC7, B3GNT6, KCNC2, ARPC1B, SAA1, DNAH2, SHISA2, TP53INP1, CD5L, SERPINA7, SUCLG2,
KIAA2013, ZNF493, SGPL1, GPR173, SNX3, TIMM10B, SIX6, IRF4, HSD11B1L, MTCH2, ERBIN, RASGRF1, RNF31, FERD3L, SEMA5B, IGFN1, CRIP2, LIG1, IQSEC2, SCGB3A2, COMMD9, ISYNA1, INSRR, NGRN, TBC1D15,
NDUFAF7, TPD52L1, RARA, KATNA1, ZCCHC4, COXFA4L2, COL8A1, SP5, PELP1, CHD2, HS3ST1, SMARCC1, ZC3H12C, C11orf16, PADI2, SRF, MRPL30, KEL, LSM11, CITED4, RESP18, MTRNR2L3, FAM237A, CNR2, ACTMAP,
MSMB, STAU1, SRL, TRAJ24, SLC10A7, INHBA, ATP5F1A, CNDP2, AGGF1, CCDC74B, WDR47, RPL8, IER5L, SPCS3, BMP5, ZNF710, VMA22, C10orf53, TNS3, CIAO2A, PSME2, CCNB1IP1, TYW3, UBQLN3, NMNAT3,
RANBP9, DCTN4, MORC4, FPR3, TNFRSF18, FNDC3A, CACNG2, FOXJ2, KPNA7, SNX22, YTHDC1, FLVCR1, RTL10, H1-0, ASPN, RPL37A, EPX, CHRM2, UQCRC2, FCGR2A, TMEM26, RALGAPA2, GP2, DOT1L, AGPAT3,
TBC1D28, TMEM183A, IMMP1L, TMSB15B, RSRC1, VASH1, TXNDC9, KLHL8, RHNO1, NSMCE1, SHB, FAM110C, ASTN2, TRIM56, MET, LATS2, CUL3, CEBPG, SULT1C4, TRAJ32, MOB3B, NXPH2, SNU13, SYCP2L, TF,
TUBA4B, ADCY9, MREG, SLC16A14, FRZB, MLLT6, SNCB, CDC14B, RPS19BP1, PEDS1, AKR7A2, TRAJ11, TMX4, ACSS2, WNK2, GPR63, WDR19, NEU3, SALL1, RARS1, BPGM, WBP2, ZBED10P, ZBTB1, DMBX1,
ZNF480, FADD, CHST9, CNGB1, PIP4K2B, EIF4G3, MAGOH, ARL17A, UBA3, ZPLD1, IBTK, SLC22A8, ZSWIM9, EPHA3, ADH5, SAPCD2, GMCL1, CHIC2, SPR, RIMS1, PIEZO2, PGS1, PSD3, HOXD3, KTI12,
HRH4, KIAA0319L, ZNF716, CEP41, A3GALT2, OR56A4, PHF1, RABEP2, SOWAHD, TRH, MUC16, SOX12, MYO16, CYLC1, CAPN15, H2AP, GTF3C4, DENND4C, GJB1, CELA2A, INSIG2, LILRB5, CTSD, MICOS13, ERCC5,
MED20, EMD, QTGAL, C2CD4B, SEC23A, ACER2, TSPAN5, HPR, TPR, SLC35D2, MAP3K12, ADH6, RAPGEF2, CCL16, SLCO4C1, ZNF746, DNASE1L3, ARID1B, BAP18, CUEDC1, ABL2, HMGN3, STN1, GRIA3, IFNGR2,
BET1, SRSF12, CYGB, CYP26A1, PRNP, AASDH, MIEF1, RGMB, ANKRD30BL, DHRS11, TSSK1B, CLEC3A, ALOX5AP, FOXE1, LRRK2, PAQR9, FAAP24, SRM, PVR, CAMKV, REST, FCF1, MRFAP1, BEND3, PSMB10,
CHST13, PSMB6, GRHL3, GPX8, IER3, TCF19, RNF151, PLB1, TMEM267, CENPU, ADCK5, PCBD2, ZNF668, TDRD15, SCN8A, FAM221A, SPTY2D1, ETHE1, MRPL54, MUC5AC, DOK4, ZNF512B, UBP1, KRT2, SH2B3,
DZIP3, LANCL1, EYA1, WDR37, SPIN2B, GTPBP10, CHRNA9, NNT, BCKDHB, KPNA6, OGG1, RFX8, SLC2A5, SLC25A26, UMPS, DENND5A, RXFP1, C3orf49, TRIM24, TLR10, ZNF395, CLEC7A, TAL1, LLGL2, RGS14,
ZNF646, ABCF2, DUSP22, NPBWR1, RGL4, KCTD19, CMTM3, RABEP1, ATP5F1C, C2orf76, NMRAL1, MRPL15, TPI1, IGLV5-52, TRAPPC9, TRAPPC2B, CDC42EP4, H2BC1, ZNF843, CD19, CTNS, SPMIP8, TTC39C, TGIF2-RAB5IF, MCAM,
EDC3, PIN4, USP17L18, GPRASP2, ZBTB41, ACTR2, DDX19B, YTHDC2, MINDY2, DSCAM, CTXND1, MVK, CETN3, NME6, PFN2, SCNN1B, PRX, BCL7B, GNRHR, NOP14, MICOS10-NBL1, TMEM247, AMFR, SOX6, ID1,
TMEM61, CEP85L, GLUD1, CPLX1, KGD4, PGBD2, ACOX2, NKAIN3, TMEM144, TRIM71, TFAM, FAM50B, TCAF1, CPM, SLC9A2, CERS1, USP42, SMIM10L1, TMEM223, PTCD2, ETFRF1, SPEF2, C20orf144, APPL2, MEF2D,
RC3H1, FMO4, OBSCN, ZUP1, NCBP2, RRP7A, MTDH, CYRIA, PAWR, TMEM244, APIP, CSRP2, HIC2, SMCO2, SPRY4, FANCM, SLC38A5, ARL4D, GRP, PRELID3B, IL21R, PSG8, PPP1R3A, PCDH7, ALDH3A1,
PPP1R15A, MAP3K8, SEZ6L, ZFYVE1, WRAP73, CALN1, RABAC1, EHBP1L1, ERCC6L2, PGAP3, CABP2, GLDC, ATP6V0E2, ADAM19, USP45, RHEB, DRC12, ZFP2, PXDN, BBS12, LEFTY1, TOB2, CPNE9, SULT1E1, PDIA5,
UGT2B11, SEPTIN2, ST8SIA1, ARC, IPMK, MROH6, BLNK, UBAC2, SEMA7A, ITM2B, ASB9, PRKCD, KCNQ3, ISOC2, STXBP5L, AARS1, INVS, CBX3, DPY19L3, ALMS1, NMS, SUCO, C3orf70, TRIM50, SPPL2B,
ORMDL1, CFAP206, WWC2, VWA2, OLFML3, SHISAL2B, URB1, ZNF875, COMMD8, GNL3, TEF, TPPP2, LCMT2, PPFIA4, OASL, TYW5, CRYGC, KLHL33, RPS6KA6, ECM2, ACOT11, SMR3B, PIGH, NOTO, EMILIN1,
TBL2, HOXB1, TERF2IP, CARINH, C1orf122, CDADC1, TCEAL5, GDA, NUAK1, GULP1, HNF1B, TDO2, ALDH1A1, RAB6C, MANF, AGPAT2, CD99L2, ADGRF5, XCR1, PRPH, CFAP100, API5, TRBJ2-5, SEPTIN11, PROZ,
SOX30, ERG28, FN3K, GBP1, ZBTB22, UCP2, LIPF, IFNA8, BFSP2, UTP18, PFN3, MRAP2, GYPC, ZNF404, AHNAK2, RMND1, EVI2B, NKAPD1, GPR153, SLC29A3, PWWP2A, PALM2AKAP2, RPP38, NKG7, DGCR8,
LAMTOR5, STIM1, ZNF367, NDUFB2, CCDC68, EFNA2, LCTL, FRAS1, IFIT1B, SLC9C2, MKX, BEND5, ICA1L, PHF3, PON3, TSPAN15, ZC2HC1B, TRAJ43, RPL18A, TMEM138, ITGA3, LDHD, COX6B1, CELF5, FAM193A,
ANGPT2, FLOT2, FASLG, MTSS2, LAMA2, ALOX15B, ZNF540, TNIP1, AKR1C4, HCK, COX6A2, TREM2, PM20D2, TMEM106B, SWSAP1, ARL2-SNX15, CABYR, UIMC1, MRM1, OR10A3, MBIP, DAB2IP, ROS1, TANGO6, HMGCLL1,
DDB2, GPR157, PGRMC2, MYB, ZCCHC8, RGS19, PXT1, TRBV6-4, ZNF263, RND3, IFNK, ZNF865, PLEKHG1, DUS1L, C12orf43, ANXA5, LAMB4, ZBTB18, GMPPB, PPP3CC, ELFN1, SLC25A42, TAF4, SLC12A3, PSME3,
TRIM32, PDPR, LGALS2, UGT2A3, TSLIG3C, NAA38, NLRP14, KRTAP26-1, ZHX1-C8orf76, CITED2, SCYL1, PIDD1, ECM1, FAXDC2, STIP1, COL15A1, PLXNB2, ATP8A2, RCN3, SMTNL2, CIITA, EDAR, POPDC1, IRGM, POLM,
TMUB1, CHKB-CPT1B, FHOD1, MAT1A, ANKRD55, SLC35F2, IKZF1, SLC35B3, NLRP10, PCDHB5, DDX49, ADAMTS7, PALM3, TTC13, NMI, DDX41, ARL6IP4, OFCC1, OSGEP, FHOD3, AIDA, COQ9, NME2, VGLL4, MT-ND3,
ADD1, CCDC137, PRLR, FBXL15, USPL1, GLIPR1, FUT5, CD28, LRATD1, PPP1R16A, SCAPER, MGAT4B, C20orf96, NCAPG2, PILRB, FXYD5, CDK5RAP1, RALA, KRTAP19-4, AP5M1, TRIM45, RNF24, MCM4, BCL2, OLIG3,
KRTAP2-1, CNOT11, TSPAN31, PRPSAP2, GUCY1A2, FBXO34, ARFIP2, PGM2L1, RNF17, PNLIPRP1, ASTL, LGALS4, NHLH1, ZNF23, HAUS7, CDC42EP5, SS18L2, GET4, SAR1A, SYF2, UBE2H, MOSPD1, NOL11, STYK1, MSL3,
HDAC9, DLG2, CDKAL1, ELANE, LOXL3, INSM1, CLK2, ANKRD37, PCDHB15, RAB11FIP2, ADCY10, ABCG2, SLAMF7, RAB14, FREM1, PDCD11, CXorf58, AP3B1, OTULINL, ZACN, KMT5B, FOXF1, DPM1, CD40, HLA-DRA,
PATL2, NAA10, ERICH1, CD101, ARNT2, CLEC2A, PDZD11, CTXN1, BCL9, HEXA, ZNF764, ZNF135, COMP, CBLN2, SIAH2, HSPB2, DNAJB1, RAB3C, MAP3K19, SMU1, CRIPTO, POLR1C, ROMO1, IL9R, RPUSD2,
PINX1, RFC1, FAM124A, SLC30A8, ZNF8, SNCAIP, MILR1, LRRC63, CPB2, MFSD1, MTRNR2L4, FFAR3, HGD, CD247, RMI1, FEZ1, MAP3K2, FKSG49, ZNF704, FURIN, GBP5, PRR32, SLC12A5, PHLPP1, UBE2D4,
NKAP, MRPL20, ZBTB5, CXCR2, SCGB2A1, PEX11A, GIMAP6, EEPD1, COLEC11, FRMD5, GLRB, NR6A1, RAMP3, LGALS12, RBFOX2, STOML2, TPPP3, SNX1, PRKCG, CSHL1, KIF5A, MYORG, SUSD5, H6PD, RBM25,
NFE2L2, PHF13, RNF144B, CYC1, PLXDC1, RIC8A, KRTAP20-3, MATCAP1, DAPK1, WBP2NL, CNP, H2AX, RFC4, AFG1L, PIGX, SH3GL3, SLC12A8, FBXL9P, HNMT, AHCTF1, SPMAP1, NRBP2, MS4A13, DENND4B, PABIR1,
DBT, FLCN, GABRQ, ABCA6, ZCCHC2, BBOF1, CBX8, OSBPL11, FN3KRP, EMX1, UBXN10, METTL5, ENHO, RBL1, SLAMF6, AP2A2, APOC3, GNA12, ELAC1, SAMD10, MED24, CNOT2, ZBTB40, TTC23, ZNF484,
ZNF76, SLC36A3, CLCN5, TXN2, PLA2G12B, MOSPD2, PTGDR, NAAA, AFF3, TMEM131L, CAPN10, FBXO43, TRIAP1, LOC402624, PTPRC, GNPTAB, FAM149A, PALD1, PIP, WDR11, ZNF781, CSRNP3, IFT122, MOGAT3, ATP6V1E1,
CD27, GPR78, AHSP, PLCH1, ANO1, EXOC6, SH3TC1, PELI2, PCDHB12, PUF60, HMOX2, PCM1, ITGB7, RPL9, CYTH1, TSPAN1, CYP17A1, OR2G3, GRIK2, DNAJC17, CDC123, PLPP7, GGA1, FAM185A, FBXO24,
EFL1, TRIM22, NOP9, CYP2A6, NCAM1, CFAP263, MEDAG, TMEM121B, PPIL2, MYDGF, NR1H3, RNF111, EPS8L2, RPAP3, MTHFS, TSNAXIP1, DEMA1, ADAMTS8, SNTB2, CDK2, PCDHA7, MTA2, WNT4, RNF6, ENPP1,
RIPOR3, ZNF516, CORO1C, ZBED11, ZGPAT, FRMD4A, ATP5PO, DHX58, KRTAP10-7, ACOT13, TRMT6, TK1, IPO8, ANGPTL5, ADGRL2, GLIPR1L1, PSMD5, RYBP, CREB3L1, F8, BLOC1S2, PPIL1, CPS1, ITIH2, ZBTB3,
SLC41A1, LONRF3, PDE6B, RARB, SNRPD3, RNF114, TPT1, CBFA2T3, RCAN1, TAFA4, PDE4B, ZNF552, ADGRG3, COL22A1, MS4A10, RAB13, MPEG1, CCND2, RNF207, TRIM39, KMT5A, CCRL2, THBD, CMC2, FUNDC2,
DROSHA, IGHV3-16, ZNF782, GRIP1, KCNA3, HOXA7, ZAP70, RUNDC3A, CCR4, PRICKLE1, PDHX, MID1, CDH23, FBXW11, MORN2, BRMS1L, RETSAT, SSB, GNE, FAM199X, SLC1A3, ITGB8, SMAP2, MOCS3, TMEM50B,
RAD21L1, MYL2, GRAP2, DCUN1D4, CLEC5A, AFDN, SNTG2, ALDH16A1, CLASRP, FGFR3, AOC2, FGA, CD109, RSRP1, CST7, CCDC195, UFM1, BCL11A, UBXN8, USF1, OOSP4A, STRC, TIFA, LLGL1, NOTCH4,
COA3, FARSA, FOXJ3, FRMD6, EIF3G, TLR9, PLEKHA5, ZC3H8, PSMG3, KCTD6, DLX5, EMP3, ARTN, AKAP9, POFUT1, CHN1, SNUPN, SAP30L, EHD1, CALHM4, AMHR2, PRSS3, AKR1C3, CRELD2, SCN7A,
TMEM87B, SLC50A1, PHLDB3, PLPP5, KCNJ16, SRPK1, NUP58, STK32B, KIF4B, SLC23A2, EIF5A2, LPCAT2, NDUFV1, CHRNA2, NR2F6, CALM2, TMEM255A, GPR137, TGFB2, ADO, JMJD4, TTC32, HR, SPG7, AP2S1,
IL6R, RASGEF1A, DCUN1D1, STXBP6, SURF4, CRCP, RAMP2, HSPA8, C10orf55, TMEM202, GK, KCNH1, ZNF662, AK1, DCAF6, TCTN3, PET100, NOP53, NOL4, SETD3, LYPD5, FAM13A, RIC1, PARVB, MYL12A,
SGCE, FBXL16, BBS1, OR6M1, CALML5, LOXHD1, LHX9, SERTAD3, CACNB1, CDO1, ARHGEF3, DPF1, ESYT3, PLA2G2A, SGCB, VASP, CCDC106, TUBGCP6, PLCG2, SH3RF2, IGLV2-18, B3GALNT1, ETFDH, ARHGAP19, NEUROD4,
TRIO, SH3BGRL3, CHST14, ACOX3, MAGEA4, TMEM51, FAM135A, TMEM95, RPP14, TAP1, IGHV4-30-2, ACSBG1, TMEM215, STRIP2, KCNA7, MYSM1, PNPLA4, AVPR1B, ITPRID2, EIF2B3, EHD2, FOXI1, RNF212B, SOCS2, FIGNL1,
TFF1, CCDC126, ZNF24, VNN3P, LTBR, R3HDML, C6orf89, AHCYL1, NCF4, KLK11, ODC1, FTSJ3, RHBG, AANAT, OSMR, IL5, C1orf74, CYP4F12, SGK3, FDX2, SFTA3, TMEM259, TSPAN17, RNF32, MAP1LC3B2,
MBL2, AKAP5, SCN4A, SAXO2, EDN2, KRT10, TATDN1, KLHDC10, ZNF200, DNA2, ANGPT1, NPR2, MRPL14, C8orf44, ST20, TSSK3, SEM1, LAMA3, ADCY1, FBXL17, ZNF813, HTR2B, SYCE1L, HES7, MMP13,
B4GALT2, MB, ZNF184, SCO2, SOHLH2, TIMM50, SASS6, CHCHD1, INS, FAM32A, MBNL1, ST6GALNAC5, IL15, XPO5, FAM186A, DOCK8-AS1, HOXD12, KCNK9, STX10, KDM2B, TSNAX-DISC1, OSER1, CD72, GRB7, EAF2
